ISOCARBOXAZID
Homo sapiens, Probes & Drugs

Targets (6):
- CYP1A2 (cytochrome P450 family 1 subfamily A member 2): biochemical pActivity 4.9
- LMNA (lamin A/C): biochemical pActivity 5.5
- MAOA (monoamine oxidase A): inhibitor; drug target
- MAOB (monoamine oxidase B): inhibitor; drug target
- PTGS1 (prostaglandin-endoperoxide synthase 1): biochemical pActivity 4.62
- PTGS2 (prostaglandin-endoperoxide synthase 2): biochemical pActivity 4.74
